microRNA set: cysteine-type endopeptidase activator activity involved in apoptotic process (GO:0008656)
Species: Homo sapiens
Database: miEAA, GO Annotations indirect mature

microRNAs (311):
hsa-miR-100-3p, hsa-miR-106b-5p, hsa-miR-10a-5p, hsa-miR-10b-5p, hsa-miR-1180-3p, hsa-miR-1207-3p, hsa-miR-1225-3p, hsa-miR-1226-3p, hsa-miR-1228-3p, hsa-miR-1233-3p, hsa-miR-1236-3p, hsa-miR-124-3p, hsa-miR-1247-3p, hsa-miR-1249-5p, hsa-miR-1250-3p, hsa-miR-1251-3p, hsa-miR-125b-5p, hsa-miR-127-5p, hsa-miR-128-3p, hsa-miR-1301-3p, hsa-miR-1304-5p, hsa-miR-132-3p, hsa-miR-1321, hsa-miR-144-3p, hsa-miR-149-3p,
hsa-miR-155-5p, hsa-miR-15a-5p, hsa-miR-16-1-3p, hsa-miR-16-5p, hsa-miR-17-3p, hsa-miR-17-5p, hsa-miR-1827, hsa-miR-183-5p, hsa-miR-186-5p, hsa-miR-18a-5p, hsa-miR-190a-5p, hsa-miR-190b-5p, hsa-miR-1910-3p, hsa-miR-1915-3p, hsa-miR-192-5p, hsa-miR-193b-5p, hsa-miR-194-5p, hsa-miR-196b-5p, hsa-miR-202-5p, hsa-miR-20a-5p, hsa-miR-20b-3p, hsa-miR-20b-5p, hsa-miR-21-5p, hsa-miR-210-3p, hsa-miR-2114-5p,
hsa-miR-214-3p, hsa-miR-215-5p, hsa-miR-216a-3p, hsa-miR-216a-5p, hsa-miR-216b-5p, hsa-miR-219a-1-3p, hsa-miR-219b-3p, hsa-miR-221-3p, hsa-miR-221-5p, hsa-miR-224-3p, hsa-miR-2276-5p, hsa-miR-2355-5p, hsa-miR-23a-3p, hsa-miR-23a-5p, hsa-miR-23b-3p, hsa-miR-24-3p, hsa-miR-2467-3p, hsa-miR-2467-5p, hsa-miR-26a-1-3p, hsa-miR-26b-5p, hsa-miR-27a-3p, hsa-miR-27b-3p, hsa-miR-2861, hsa-miR-296-3p, hsa-miR-299-3p,
hsa-miR-29b-3p, hsa-miR-302a-5p, hsa-miR-302f, hsa-miR-30a-5p, hsa-miR-30c-2-3p, hsa-miR-3123, hsa-miR-3135b, hsa-miR-3152-5p, hsa-miR-3160-3p, hsa-miR-3165, hsa-miR-3173-3p, hsa-miR-3179, hsa-miR-3188, hsa-miR-3190-3p, hsa-miR-3190-5p, hsa-miR-3202, hsa-miR-324-3p, hsa-miR-324-5p, hsa-miR-330-3p, hsa-miR-330-5p, hsa-miR-335-5p, hsa-miR-337-3p, hsa-miR-339-5p, hsa-miR-34a-5p, hsa-miR-34c-5p,
hsa-miR-3612, hsa-miR-3613-3p, hsa-miR-3617-3p, hsa-miR-3619-5p, hsa-miR-3622a-3p, hsa-miR-3622a-5p, hsa-miR-3622b-3p, hsa-miR-363-5p, hsa-miR-3652, hsa-miR-3658, hsa-miR-3672, hsa-miR-3681-3p, hsa-miR-3689a-5p, hsa-miR-3689b-5p, hsa-miR-3689d, hsa-miR-3689e, hsa-miR-3689f, hsa-miR-375-3p, hsa-miR-377-5p, hsa-miR-378b, hsa-miR-383-3p, hsa-miR-3919, hsa-miR-3922-5p, hsa-miR-3926, hsa-miR-3929,
hsa-miR-3934-5p, hsa-miR-3975, hsa-miR-412-3p, hsa-miR-4257, hsa-miR-4258, hsa-miR-4269, hsa-miR-4270, hsa-miR-4271, hsa-miR-4284, hsa-miR-4290, hsa-miR-4294, hsa-miR-431-5p, hsa-miR-4328, hsa-miR-4421, hsa-miR-4426, hsa-miR-4430, hsa-miR-4433a-3p, hsa-miR-4435, hsa-miR-4441, hsa-miR-4469, hsa-miR-4478, hsa-miR-4487, hsa-miR-4491, hsa-miR-4493, hsa-miR-449a,
hsa-miR-449b-5p, hsa-miR-450b-5p, hsa-miR-4510, hsa-miR-4517, hsa-miR-4530, hsa-miR-4533, hsa-miR-455-3p, hsa-miR-4635, hsa-miR-4645-5p, hsa-miR-4647, hsa-miR-4649-3p, hsa-miR-4657, hsa-miR-4662b, hsa-miR-4668-5p, hsa-miR-4673, hsa-miR-4676-5p, hsa-miR-4684-5p, hsa-miR-4695-5p, hsa-miR-4698, hsa-miR-4701-5p, hsa-miR-4712-3p, hsa-miR-4713-5p, hsa-miR-4720-3p, hsa-miR-4722-5p, hsa-miR-4724-5p,
hsa-miR-4725-3p, hsa-miR-4725-5p, hsa-miR-4728-5p, hsa-miR-4739, hsa-miR-4753-5p, hsa-miR-4755-3p, hsa-miR-4756-5p, hsa-miR-4768-3p, hsa-miR-4779, hsa-miR-4786-5p, hsa-miR-4793-5p, hsa-miR-4794, hsa-miR-4797-5p, hsa-miR-4804-3p, hsa-miR-483-3p, hsa-miR-484, hsa-miR-485-5p, hsa-miR-518a-5p, hsa-miR-519d-3p, hsa-miR-522-3p, hsa-miR-527, hsa-miR-539-5p, hsa-miR-544b, hsa-miR-545-3p, hsa-miR-548au-3p,
hsa-miR-548aw, hsa-miR-548c-3p, hsa-miR-548s, hsa-miR-552-3p, hsa-miR-555, hsa-miR-558, hsa-miR-5583-3p, hsa-miR-5588-3p, hsa-miR-561-5p, hsa-miR-564, hsa-miR-5690, hsa-miR-5699-3p, hsa-miR-575, hsa-miR-580-3p, hsa-miR-593-3p, hsa-miR-598-3p, hsa-miR-6079, hsa-miR-6086, hsa-miR-6127, hsa-miR-6129, hsa-miR-6130, hsa-miR-6133, hsa-miR-6134, hsa-miR-624-3p, hsa-miR-629-3p,
hsa-miR-629-5p, hsa-miR-642a-5p, hsa-miR-646, hsa-miR-6499-3p, hsa-miR-650, hsa-miR-6510-5p, hsa-miR-6511a-5p, hsa-miR-6515-3p, hsa-miR-6516-5p, hsa-miR-661, hsa-miR-664a-5p, hsa-miR-665, hsa-miR-671-5p, hsa-miR-6715b-5p, hsa-miR-6731-5p, hsa-miR-6732-3p, hsa-miR-6745, hsa-miR-6746-5p, hsa-miR-6749-3p, hsa-miR-6754-3p, hsa-miR-6754-5p, hsa-miR-676-5p, hsa-miR-6760-5p, hsa-miR-6764-5p, hsa-miR-6765-3p,
hsa-miR-6765-5p, hsa-miR-6771-3p, hsa-miR-6771-5p, hsa-miR-6778-3p, hsa-miR-6780b-5p, hsa-miR-6782-3p, hsa-miR-6783-5p, hsa-miR-6785-5p, hsa-miR-6791-3p, hsa-miR-6797-5p, hsa-miR-6799-5p, hsa-miR-6807-5p, hsa-miR-6808-5p, hsa-miR-6815-5p, hsa-miR-6818-3p, hsa-miR-6828-5p, hsa-miR-6829-3p, hsa-miR-6832-3p, hsa-miR-6833-5p, hsa-miR-6836-3p, hsa-miR-6837-3p, hsa-miR-6840-3p, hsa-miR-6849-3p, hsa-miR-6851-5p, hsa-miR-6861-5p,
hsa-miR-6864-3p, hsa-miR-6865-5p, hsa-miR-6867-3p, hsa-miR-6872-3p, hsa-miR-6878-3p, hsa-miR-6883-5p, hsa-miR-6884-5p, hsa-miR-6886-3p, hsa-miR-6891-5p, hsa-miR-6892-3p, hsa-miR-6893-5p, hsa-miR-6894-5p, hsa-miR-6895-3p, hsa-miR-7108-3p, hsa-miR-7112-5p, hsa-miR-7154-3p, hsa-miR-7160-5p, hsa-miR-7162-3p, hsa-miR-744-5p, hsa-miR-761, hsa-miR-765, hsa-miR-766-5p, hsa-miR-769-5p, hsa-miR-7856-5p, hsa-miR-7977,
hsa-miR-8066, hsa-miR-8073, hsa-miR-8085, hsa-miR-877-3p, hsa-miR-877-5p, hsa-miR-889-3p, hsa-miR-92a-3p, hsa-miR-93-5p, hsa-miR-933, hsa-miR-938, hsa-miR-940
